# PD232349

Organism: Homo sapiens
Source: Probes & Drugs

Targets (7):
- KMT2A (lysine methyltransferase 2A): biochemical pActivity 4.9
- FTL (ferritin light chain): biochemical pActivity 5.6
- GALK1 (galactokinase 1): biochemical pActivity 4.47
- GFER (growth factor, augmenter of liver regeneration): biochemical pActivity 6.39
- GAA (alpha glucosidase): biochemical pActivity 4.5
- MEN1 (menin 1): biochemical pActivity 4.9
- POLB (DNA polymerase beta): biochemical pActivity 4.7
